microRNA set: cellular response to lipoteichoic acid (GO:0071223)
Species: Homo sapiens
Database: miEAA, GO Annotations indirect mature

microRNAs (191):
hsa-miR-4435, hsa-miR-200a-3p, hsa-miR-6829-3p, hsa-miR-6866-5p, hsa-miR-4797-5p, hsa-miR-3672, hsa-miR-4325, hsa-miR-640, hsa-miR-664b-3p, hsa-miR-1183, hsa-miR-629-3p, hsa-miR-513b-5p, hsa-miR-6790-3p, hsa-miR-4524b-3p, hsa-miR-363-3p, hsa-miR-3152-5p, hsa-miR-548e-5p, hsa-miR-6764-5p, hsa-miR-3187-3p, hsa-miR-1303, hsa-miR-4524a-3p, hsa-miR-181a-2-3p, hsa-miR-6773-3p, hsa-miR-7113-3p, hsa-miR-17-5p,
hsa-miR-4252, hsa-miR-5189-5p, hsa-miR-764, hsa-miR-4755-3p, hsa-miR-484, hsa-miR-588, hsa-miR-920, hsa-miR-6720-5p, hsa-miR-199a-3p, hsa-miR-3125, hsa-miR-7515, hsa-miR-744-3p, hsa-miR-599, hsa-miR-1228-3p, hsa-miR-34b-3p, hsa-miR-205-5p, hsa-miR-125a-3p, hsa-miR-4279, hsa-miR-4701-5p, hsa-miR-4775, hsa-miR-4735-5p, hsa-miR-7159-3p, hsa-miR-518a-5p, hsa-miR-642b-5p, hsa-miR-4635,
hsa-miR-25-3p, hsa-miR-585-5p, hsa-miR-1250-3p, hsa-miR-30e-5p, hsa-miR-590-3p, hsa-miR-643, hsa-miR-4772-3p, hsa-miR-5696, hsa-miR-124-3p, hsa-miR-3160-3p, hsa-miR-6820-3p, hsa-miR-3164, hsa-miR-5591-5p, hsa-miR-6892-3p, hsa-miR-2276-5p, hsa-miR-6883-3p, hsa-miR-324-5p, hsa-miR-877-5p, hsa-miR-642a-5p, hsa-miR-1267, hsa-miR-3064-3p, hsa-miR-939-3p, hsa-miR-6077, hsa-miR-3157-5p, hsa-miR-4774-3p,
hsa-miR-3161, hsa-miR-6736-3p, hsa-miR-4300, hsa-miR-6791-3p, hsa-miR-153-5p, hsa-miR-3137, hsa-miR-4685-3p, hsa-miR-4287, hsa-miR-508-5p, hsa-miR-3916, hsa-miR-128-3p, hsa-miR-4680-5p, hsa-miR-668-3p, hsa-miR-6760-3p, hsa-miR-6864-3p, hsa-miR-4482-3p, hsa-miR-4534, hsa-miR-3134, hsa-miR-3154, hsa-miR-186-5p, hsa-miR-6821-3p, hsa-miR-4294, hsa-miR-6890-3p, hsa-miR-335-3p, hsa-miR-92b-3p,
hsa-miR-1236-3p, hsa-miR-367-3p, hsa-miR-612, hsa-miR-367-5p, hsa-miR-143-3p, hsa-miR-146a-5p, hsa-miR-4719, hsa-miR-8086, hsa-miR-6770-5p, hsa-miR-19b-3p, hsa-miR-92a-3p, hsa-miR-6726-5p, hsa-miR-8055, hsa-miR-3919, hsa-miR-3934-5p, hsa-miR-4712-3p, hsa-miR-4469, hsa-miR-579-3p, hsa-miR-6849-3p, hsa-miR-125a-5p, hsa-miR-214-3p, hsa-miR-3162-3p, hsa-miR-105-5p, hsa-miR-3155b, hsa-miR-527,
hsa-miR-5000-3p, hsa-miR-6831-3p, hsa-miR-7158-3p, hsa-miR-101-5p, hsa-miR-141-3p, hsa-miR-3155a, hsa-miR-6501-5p, hsa-miR-106b-5p, hsa-miR-106a-5p, hsa-miR-373-3p, hsa-miR-1915-3p, hsa-miR-7703, hsa-miR-548s, hsa-miR-4726-3p, hsa-miR-32-5p, hsa-miR-154-5p, hsa-miR-155-5p, hsa-miR-6859-5p, hsa-miR-6759-3p, hsa-miR-5586-3p, hsa-miR-6840-3p, hsa-miR-6860, hsa-miR-661, hsa-miR-23a-5p, hsa-miR-335-5p,
hsa-miR-215-3p, hsa-miR-2682-3p, hsa-miR-8082, hsa-miR-1208, hsa-miR-27a-3p, hsa-miR-96-5p, hsa-miR-6867-3p, hsa-miR-22-3p, hsa-miR-5571-5p, hsa-miR-4436a, hsa-miR-4762-5p, hsa-miR-6778-3p, hsa-miR-766-3p, hsa-miR-6512-3p, hsa-miR-145-5p, hsa-miR-129-5p, hsa-miR-3187-5p, hsa-miR-4423-5p, hsa-miR-1285-3p, hsa-miR-7107-5p, hsa-miR-5001-3p, hsa-miR-4715-3p, hsa-miR-1261, hsa-miR-548aw, hsa-miR-19a-3p,
hsa-miR-196a-3p, hsa-miR-6757-3p, hsa-miR-591, hsa-miR-1234-3p, hsa-miR-6787-3p, hsa-miR-1304-3p, hsa-miR-4454, hsa-miR-186-3p, hsa-miR-378a-5p, hsa-miR-320a-3p, hsa-miR-6836-3p, hsa-miR-7-5p, hsa-miR-203b-3p, hsa-miR-125b-5p, hsa-miR-6781-3p, hsa-miR-24-3p
